regulation of plasma membrane sterol distribution
Gallus gallus, Gene Ontology annotations

Any process that modulates the proportions or spatial arrangement of sterols in the plasma membrane.

Identifier: GO:0097036
Parent terms: is a plasma membrane organization; is a regulation of membrane lipid distribution
Aspect: biological process
Evidence codes: IEA electronic annotation

Genes annotated directly (1):
- ARV1 (ARV1 homolog, fatty acid homeostasis modulator): involved in, IEA
